Organism: Homo sapiens
Source: Harmonizome dataset Pathway Commons Protein-Protein Interactions
Set type: interacting protein
Association: protein-protein associations from low-throughput or high-throughput protein-protein interaction data
Measurement: association by data aggregation

Genes (624):
FASN, CTPS1, DCD, DYNC1H1, CLTCL1, RAB3GAP2, ILF2, SDHA, NSMAF, RPS3, STBD1, IPO7, RPL31, EWSR1, SSB, HSPA1L, DDX17, ANXA2, H2AZ2, RPS3A, CAMK2D, RPL5, PSMA2, DDX1, DDX3X,
RPLP2, NUDT16L1, COA6, PRDX4, RRP1, RPN1, C8orf33, DDB1, JUP, SNRNP200, RBM39, SLC25A5, HRNR, HNRNPL, KRT80, PRKAA2, SEC24B, HNRNPR, LGMN, DSP, PSMC3, PRKCI, NIPSNAP2, LARP1, PFN1,
H2BC13, GPC4, SYNCRIP, FUS, HSPA4, EIF6, STK3, PUF60, RPL13, GAPDH, FLG2, EEA1, EPRS1, PPP2R1A, H1-0, GRSF1, HNRNPA3, HSPD1, MSH6, EFTUD2, PSMA6, TUBB1, TAF15, RPS14, RPS5,
FLNB, CSE1L, GAK, THOC6, ALDH3A2, CAT, DST, RPS8, RPL21, STK4, SNRPD2, RPS7, TBK1, ACOT8, PRMT1, NIPSNAP1, DUT, TUBA1C, PLEC, EIF3F, PRKAB1, TOP1, KRT19, KRT6B, ENO1,
RPS6, PDXK, AP2A1, SMC4, COPB1, PLRG1, RANBP2, BRIX1, PSMA7, NXF1, DGAT2L7P, ACOX1, RPS6KA4, RPS9, CAMKK2, SQSTM1, DSG1, MYH9, TFG, COL8A1, SLK, EXOSC2, CALR, SSBP1, XPO1,
IPO5, MTHFD1, CUL3, TXN, TUBB, DYNC1LI1, ZNF510, CCT2, AZI2, EIF4A1, MRE11, HSP90B1, BAG4, CHD4, EEF1G, EIF5A, DYNC1I2, HACD3, RPS11, SNRPB2, HSPE1, TNK2, HNRNPH2, SF3B3, IKBKE,
RAD50, HLA-B, KRT17, HNRNPA1, SNRPE, KRT15, SNRPD1, EXOSC4, RPF2, CNN3, SEC23B, PRKCA, RPL7, EXOSC9, MYBBP1A, PSMC1, RPS25, IGF2BP2, TPR, COXFA4, RPLP0, ITGB4, ENO2, HPRT1, GMPPA,
TUBB4B, RPS2, PLOD1, POLR1A, EEF1B2, PCBP1, KRT73, H2BC21, TANK, AURKB, PPIA, MDH2, SERBP1, RPS16, TP53BP1, GSK3B, CKB, HADHB, RPS15A, HTATSF1, RUVBL1, LARS1, MET, RPS20, GANAB,
SNRPG, NPM1, C18orf32, PRPF6, NUDT1, DAZAP1, IGF2BP3, XRCC6, DDX21, GRWD1, NAP1L1, RPL7A, RPS26, SLC25A3, RARS1, EPPK1, RPL30, TNRC6B, TTN, DSC1, STK10, SRP14, PPP1CC, HSPH1, IQGAP1,
GSK3A, RPL10A, RPL23A, BCAS2, ACTB, ILF3, NUMA1, ZBED1, PABPC4, SYK, GCN1, HSPA7, SLC25A6, PKN2, MPP2, RPS27, AURKA, H1-2, RPL17, H1-10, AIMP2, MTREX, RPL24, TSR1, KRT16,
HSPA8, RPL37A, RBM14, WBP2, PPP2R2B, SNRPA, RPL12, HNF4A, SNRNP40, CSTB, KRT13, ACACA, CSNK2A1, FNIP1, RPS6KA3, U2AF2, POFUT2, PRDX3, AAK1, U2AF1, NEK9, PRPF8, CTSA, UBC, CLTC,
DAP3, NOP2, U2SURP, RCBTB1, RPS17, EEF1D, RPS18, RBMX, HSP90AA2P, DYNLL1, MAP3K11, UPF1, RPSA, KTN1, MARK2, RPL10, SRSF7, RPL18, EIF3E, YWHAE, GEMIN5, EIF3B, SF3B1, PCBD1, DDX24,
CBR3, RPL19, RPS13, PKN1, MAPK8, SNRPD3, TMEM160, UTRN, NUP88, KRT2, CPSF6, EEF1A1, AHNAK, TEX10, HSDL2, RNMT, PSMC5, RANBP6, HNRNPA2B1, RPL15, SPTBN1, GTF2I, H4C6, SNRPC, PSMD1,
KRT18, NONO, SMARCA4, DHX15, SMARCB1, RPS10, RCN2, TRAP1, KARS1, EEF2, ALB, PRDX2, RPS12, TSR2, EIF3L, YBX3, MOV10, SIK3, TUBB2A, GABARAPL2, NUP210, GAR1, HNRNPUL2, HNRNPM, KYAT3,
GSTP1, PRPF4, MELK, STK33, FAU, RRBP1, RPL6, YWHAG, UNC80, KCNH2, ELAVL1, PRKDC, HNRNPH3, CCNT1, TNPO1, HSD17B10, CDC5L, HEBP1, RTCB, AIMP1, PFKP, TUBA1B, UBA52, KRT71, RPL10L,
DDR1, DDX5, DHX9, ARG1, BCAP31, PDHB, HSP90AB1, YBX1, KRT6A, HDAC6, RBBP4, SRSF5, PSMC6, CPSF1, RPL36, QARS, NEDD4, RPS6KA6, CCT3, RPS4X, RANGAP1, ZC3HAV1L, DYNC1LI2, ACTL6A, COPA,
SNRPB, DNAAF4, GPC6, SPTAN1, TRIM28, SIK2, HSD17B4, RPL4, NSUN2, SF3A1, RRS1, SF3B4, RPL11, HADHA, SSR4, PIM1, DNAJC10, RPS28, TNIK, MARK3, YTHDF2, CAMK2G, NOL8, PPP2CA, HNRNPC,
PWP1, KRT6C, SRSF1, DARS1, MARK4, HSPA6, RSL1D1, RUVBL2, HSPA1B, YTHDC2, XRCC5, LLGL1, YWHAQ, BCKDHA, RPL27, KBTBD6, BMP2K, FTSJ3, LSM2, GOLGB1, H2AC4, PRKCD, GABARAP, KRT24, SOX2,
ATP1A2, GFAP, TUFM, DHX57, SEC24C, HNRNPH1, HNRNPD, SERPINB12, TIA1, CDK3, TUBA4A, PRPF19, ZC3H4, PRDX1, NKRF, MVP, RPLP1, PSME3, EGFR, SRRM2, HP1BP3, RBBP7, HNRNPK, MAPK14, SNRNP70,
ATG7, WDFY3, DNAJA1, HDAC1, PRKAG2, RPL8, KEAP1, MARK1, ATG4B, RPS24, ACTN4, PRH2, EIF3C, DDX27, SACK1H, PSMD2, SPR, KRT10, YWHAZ, RPL22, PKM, TBC1D15, HNRNPA0, LMNA, ATP5F1B,
MATR3, ACTBL2, VIM, TPI1, KRT75, HSPA9, LYAR, THOC2, PRKAG1, NCOA7, FLCN, CCT6A, COPB2, IGF2BP1, PDPK1, RPL28, FBL, EXOSC10, DLST, RPS19, ATP5F1A, KRT14, KRT77, RPL14, MIF,
RPN2, G3BP1, HAT1, HNRNPAB, EIF3I, GNL3, KRT1, RACK1, RPL13A, HSPA5, TUBB3, XRN2, PTBP1, DKC1, LGALS3BP, EIF3A, SNRPA1, PRKAA1, WDR77, DLAT, C1QBP, AMPD1, PSMD12, APOB, RO60,
YAE1, TRA2A, AGRN, NAT10, KRT8, EEF1A2, SUB1, TNK1, ALYREF, SRSF10, CALCOCO2, RPL3, SMC2, HNRNPF, FER, NQO2, PSMB1, GLA, SEC23A, NUCLEOLIN, EXOSC1, RPL7L1, PABPC1, PSMC4, SURF4,
IDS, TIAL1, H1-1, SFPQ, CKAP4, RPL23, GPRC5A, ZNF326, HSP90AA1, PPA1, KRT7, KRT5, SEC24A, GOLGA2, KRT9, CCT7, IARS1, KHSRP, DHX30, RPS23, ULK3, RBM28, MCM3, SDHB, PDIA6,
HNRNPU, HNRNPDL, AIFM1, KLB, TCP1, NUDT21, RPS6KA1, CAD, PRKCZ, RPL18A, ATG3, RBMXL2, PSMC2, RFC5, CBS, PRKAB2, AHCY, RPL26L1, SRSF3, TEFM, SF3B2, PSMD3, TIMM50, HNRNPUL1

Gene set: NIP7
NIP7, nucleolar pre-rRNA processing protein.  (NCBI Entrez Gene Database, 51388)
Link: http://www.ncbi.nlm.nih.gov/gene/51388
